# Prostaglandin biosynthesis

Organism: Homo sapiens
Source: Human Protein Atlas

Genes (11):
- HPGDS (hematopoietic prostaglandin D synthase)
- PLA2G4A (phospholipase A2 group IVA)
- PRXL2B (peroxiredoxin like 2B)
- PTGDS (prostaglandin D2 synthase)
- PTGES (prostaglandin E synthase)
- PTGES2 (prostaglandin E synthase 2)
- PTGES3 (prostaglandin E synthase 3)
- PTGIS (prostaglandin I2 synthase)
- PTGS1 (prostaglandin-endoperoxide synthase 1)
- PTGS2 (prostaglandin-endoperoxide synthase 2)
- TBXAS1 (thromboxane A synthase 1)
